Organism: Homo sapiens
Source: Alliance of Genome Resources disease annotations
Evidence codes: IAGP association of genotype and phenotype

Associated genes (1):
- SEPTIN12 (septin 12): implicated, IAGP

Disease: spermatogenic failure 10
A spermatogenic failure that is characterized by defects in the annulus or the ring-like structure located at the distal end of the flagellar midpiece the autosomal dominant inheritance of that has material basis in mutation in the SEPT12 gene on chromosome 16p13.
Identifier: DOID:0070178
Synonyms: spermatogenic failure with defective sperm annulus; SPGF10
Parent terms: is a autosomal dominant disease; is a spermatogenic failure
